nipple development
Mus musculus, Gene Ontology annotations

The progression of the nipple over time, from its formation to the mature structure. The nipple is a part of the mammary gland that protrudes from the surface ectoderm.

Identifier: GO:0060618
Parent terms: is a animal gross anatomical part developmental process; part of mammary gland development
Child terms with annotated genes: nipple morphogenesis (2)
Aspect: biological process
Evidence codes: IMP mutant phenotype

Genes annotated directly (1):
- Rln1 (relaxin 1): involved in, IMP PMID:9886856

Further genes annotated to more specific terms (2):
- Pthlh (parathyroid hormone-like peptide)
- Rxfp1 (relaxin/insulin-like family peptide receptor 1)
